# Snapin

Organism: Mus musculus
Source: miEAA, NPInter mature

microRNAs (3):
mmu-miR-290a-5p, mmu-miR-292a-5p, mmu-miR-293-5p
